Organism: Homo sapiens
Source: ChEA3 tissue library, cervix
Content: genes co-expressed with the factor in samples of this tissue

Co-expressed genes (300):
GLUD1P6, RP11-100G15.10, RP11-119J18.1, ANKRD62P1, PPP1R2P1, CDX1, PPP1R2B, CYP2G1P, RP13-210D15.9, TRGV2, FAM90A12, RP11-113C12.4, TRIM26BP, IGKJ4, MBL3P, TMEM238L, RP11-481L19.3, OR52H2P, RP1-172N19.1, FAM187B2P, CLDN34, SFTA2, RP13-210D15.4, TSPEAR, RP1-131F15.2,
DLGAP2, UBE2Q2P11, AC090958.5, PPP1R2P2, RP11-402G3.3, RP11-340E6.1, RP11-303G3.6, RP11-403I13.9, RP11-672F9.1, HMGN2P27, XKR7, OR6F1, GCSHP3, RP11-741G21.1, DEFB109B, AC007875.2, UBE2Q2P6, RP11-433C9.3, CTD-2547E10.6, RP11-553K23.2, DEFB109A, GXYLT1P4, OR2A4, SHISA6, ACOT6,
TRBV27, KRT18P60, RP11-211N8.3, FXYD6-FXYD2, ZNF705A, RP11-73B2.6, RP11-262H14.11, PTP4A1P6, ACR, MRPL42P4, UGT2A3, ENPP7P3, OR2A1, MYCN, RP11-307N16.6, SNX18P26, GLUD1P2, NTF3, AC018735.1, RP11-844P9.2, RP11-403I13.4, RP11-522B15.6, AC096579.13, RP11-508N22.9, RP11-481L19.2,
SLC6A21P, UBE2L4, RP11-98L12.2, RP11-885B4.2, MGAM2, CTD-2285G11.1, BMS1P21, RP6-24A23.6, CA3, NUS1P2, IGKJ1, HMGN2P38, CSPG4P5, MUC22, ACSM5P1, AL365273.1, INHCAP, CFAP47, RP11-81A22.5, RP5-937E21.8, ZNF727, REG3A, SIGLEC6, AC023908.1, AC004381.8,
RPL23AP51, RP11-15B24.3, ANTXRLP1, RP11-690I21.3, DEFB109D, LAMP5, RP11-474N8.9, AP002884.2, AC005779.2, ADH1C, H3P4, AC090954.5, IDSP1, CADM3, MTTP, PRSS2, RSU1P3, ACSM5, RP11-65B7.2, ADAM20P1, RP11-574E24.3, ADH1A, RP11-141C7.2, DPPA2P4, GPR79P,
RP13-228J13.10, KRTDAP, SPINK7, H3-7, TDH, RP11-343C2.7, HMGN2P15, CDR1, CCDC179, PRSS51, CTD-2313N18.7, FXYD2, IGKJ2, LDC1P, CTD-2104P17.1, GLUD2, RFLNA, IL21, RP11-96C23.11, RP11-586K12.13, LCE3D, PGAM2, OR5BA1P, DPYS, TRGV1,
RP11-382B18.5, ERLEC1P1, CEACAM20, FAM90A2P, GUCY2C, TTC36, PKHD1L1, ACSM4, CYP4F25P, RP11-84A14.6, RP11-266K4.1, RP11-182J1.14, OR5BT1P, ACSM1, RPL13P6, RP11-404P21.9, PFN1P4, FAM3D, RP11-206L10.8, UBE2Q2P16, OR5BK1P, ETDB, RP13-33H18.1, MRPL35P3, PAH,
SPDYE18, SMIM10L2A, KRT1, AC016582.2, AC055876.1, RNF186, RP11-236F9.2, RP11-166N6.3, GPAA1P1, RP11-369J21.13, BP-2171C21.2, ADAD2, RTL1, PNOC, KRT18P12, PFN1P8, RP11-301M17.1, RAB44, CYP4A26P, STAB2, MIPEPP3, PDZRN4, RP11-1223D19.2, SYT14P1, GOLGA8M,
PLAC9, CYP4F24P, RP5-1059H15.1, OR7E101P, ABCB1, CCDC196, WEE2, PFN1P3, SAA4, OR52V1P, FAM86KP, IFITM4P, TAS2R12P, RP11-23J9.7, UGT2B7, SAA2-SAA4, CFAP99, PGBD4P3, RPS3AP34, REP15, NRXN1, KRT2, TMEM61, DSG1, RP11-1223D19.1,
ADAMTS19, AC131097.4, TBC1D26, AC025263.3, EVX1, NKX6-2, LINC02572, AKAP17BP, RP4-665N4.4, RP11-402G3.5, PFN1P10, FMO2, TPTE2P1, CRHBP, KCNJ10, SMURF2P1, TEX26, CRNN, RP11-1036E20.7, RIMBP2, AC130709.1, RP11-505K9.4, RP11-848P1.9, HMGN2P35, CH17-385C13.2,
PFN1P6, SCGB2A2, SIGLEC22P, RP11-472I20.5, SRD5A2, ERICH6, FAM86FP, IQUB, CH17-212P11.5, PDZK1P1, PPP1R2P6, OR4N2, OR5AH1P, ARSL, HCG22, CAPN3, AC093724.2, RP11-343C2.9, RP11-123K3.4, CTD-2666L21.1, RP11-478C6.2, RPSAP41, KCNK4, DRC11L, MUC3A,
SSPOP, GS1-259H13.13, FAM90A24, THBS4, MUCL3, FAM90A1, PARP4P3, CLRN1, FAM91A3P, MED28P7, FAM238A, RP11-848G14.2, CTC-250P20.2, EEF1DP7, SMIM10L2B, RBBP4P2, KRTAP5-2, OR4N3P, PLGLB2, AC144568.4, RP11-323I15.3, HNRNPA1P62, BMS1P7, ANKFN1, AC010547.9

Transcription factor: ZNF729 (zinc finger protein 729)
